Gene set: PMC4496176-oncotarget-06-8687-s002.xls-breast down-regulated-Unnamed 27
Species: Homo sapiens
Database: Enrichr library Rummagene signatures
Study: PMC4496176
Set type: gene sets mined from supplementary tables of open-access papers
Resource: https://rummagene.com/

Labelled down (54):
ANPEP G6PD GCLC GCLM GGCT GGT1 GGT2P GGT3P GGT5 GGT6 GGT7 GGTLC1 GGTLC2 GGTLC3 GPX1 GPX2 GPX3 GPX4 GPX5 GPX7 GSR GSS GSTA1 GSTA2 GSTA3
GSTA5 GSTK1 GSTM1 GSTM2 GSTM3 GSTM4 GSTM5 GSTO1 GSTO2 GSTP1 GSTT1 GSTT2 GSTT2B GSTZ1 IDH1 IDH2 LAP3 MGST1 MGST2 MGST3 ODC1 OPLAH PGD RRM1 RRM2
RRM2B SMS SRM TXNDC12
